junction
Homo sapiens, Harmonizome dataset GeneRIF Biological Term Annotations

Set type: biological term
Association: gene-biological term associations from literature-supported statements describing functions of genes
Measurement: association by literature curation

Genes (330):
ACHE, ACTN4, ACTR2, ACTR3, ADAM9, ADAMTS4, AFDN, AFP, AGO2, AGRN, AGTR1, AKAP12, AKR1C3, AMOT, AMOTL1, ANXA1, APP, AQP1, AR, ARHGAP21, ARHGEF18, ARHGEF28, ATF2, ATP2A2, AXIN1,
B2M, BAAT, BCAM, BCL2, BLM, BMP15, BMP2, BMP4, BMP7, BRCA1, BRIP1, CASC3, CCL2, CD14, CD44, CD55, CD68, CD8A, CDC42, CDH1, CDH2, CDH4, CDH5, CDX2, CEACAM5,
CFTR, CGN, CIITA, CLCN2, CLDN1, CLDN11, CLDN12, CLDN2, CLDN3, CLDN4, CLDN5, CLDN6, CLDN7, CLDN8, CNTN1, COL2A1, COL9A3, CR1, CRB3, CRYAB, CSF1R, CSK, CTLA4, CTNNA1, CTNNB1,
CTNND1, CTSB, CWC22, CXADR, CYP21A2, CYP2D6, CYYR1, DGCR8, DLG1, DMD, DNAJB2, DOCK3, DOK7, DPAGT1, DSG1, DSG2, DSG3, DSP, DSPP, ECM1, ECT2, EGF, EGFR, EIF4A3, ELK1,
EPHA2, EPOR, ERBB2, EWSR1, EZR, F11R, F2RL1, FANCM, FBN1, FGA, FGF2, FGF7, FIP1L1, FLG, FLI1, FLOT2, FLT1, FUS, GABBR1, GDF9, GEN1, GFPT1, GJA1, GJA3, GJA4,
GJA5, GJA8, GJB1, GJB2, GJB3, GJB6, GJC1, GJC2, GJC3, GJD3, GKN1, GLA, GNRHR, GUCY2C, HBA1, HBA2, HBEGF, HGF, HIF1A, HPS1, HPSE, ICAM1, ID2, IFITM1, IFNG,
IGF1, IKZF1, IL1B, IL4, ING1, IQGAP1, ITGA2B, JAK1, JAM3, JUP, KCND3, KCNIP1, KITLG, KLF2, KLF4, KRT14, KRT20, KRT5, KRT7, LAMB2, LMNA, LRP4, LRRC7, LSR, LZTFL1,
MAGOH, MAGOHB, MAP2K4, MAPK1, MAPK14, MAPK3, MAPK7, MAPK9, MAPRE1, MARVELD2, MCHR1, MIR122, MLH1, MMP2, MMP7, MMP8, MMP9, MPDZ, MPL, MT-TM, MT-TQ, MTA3, MTDH, MTSS1, MUC1,
MUC2, MUSK, MYCN, MYLK, MYO10, MYO9B, NDUFA9, NEDD4L, NFASC, NFE2L2, NFKB1, NHERF1, NPHS1, NRG1, NTNG1, OCLN, PAK1, PAK4, PALS1, PANX1, PARD3, PARD6A, PARD6B, PATJ, PCDH15,
PDGFRA, PECAM1, PEX1, PEX10, PEX12, PEX26, PEX6, PICK1, PKD2, PKN2, PKN3, PLA2G4A, PLAT, PLEKHA7, PLSCR1, POR, PPP1CA, PPP2CA, PRKAA1, PRKCA, PRKCB, PRL, PRNP, PROM1, PRPH2,
PTK2, PTPN11, PTPRJ, PXN, PYCR1, PYM1, RAB13, RAC1, RACGAP1, RAD51B, RAD51C, RAP1A, RAPGEF3, RAPSN, RB1, RBM8A, RECQL, RELA, RHOA, RHOU, RIMS2, RND3, RPA1, RUNX3, SCN9A,
SCRIB, SEC61B, SEMA3A, SERPINE1, SH3BP1, SHH, SIAH2, SIGMAR1, SIRT1, SLX4, SMN2, SOD1, SOX4, SRC, SRRM1, SST, SSTR3, ST14, STAT1, STK11, SYNPO, TAFAZZIN, TGFB1, TGFB2, TGFBR2,
TJP1, TJP2, TKTL1, TLR2, TMEM204, TNF, TNFAIP3, TOP1, TP53, TP53BP2, TP73, TRPC1, TRPC3, TRPC4, TRPC6, TSHZ2, TSHZ3, TUBA1B, UPF1, UPF2, VASP, VDR, VEGFA, VEGFC, VHL,
WASL, WRN, WTIP, XRCC3, YAP1
